# renal water absorption

Organism: Xenopus laevis
Source: Gene Ontology annotations
Aspect: biological process
Evidence codes: ISS sequence or structural similarity

A renal system process in which water is taken up from the collecting ducts and proximal and distal loops of the nephron. In non-mammalian species, absorption may occur in related structures.

Genes annotated directly (1):
- has2.S (hyaluronan synthase 2 S homeolog): acts upstream of or within, ISS

Identifier: GO:0070295
Synonyms: nephron water absorption; renal water reabsorption
Parent terms: is a renal water transport; is a renal absorption
